Organism: Escherichia coli K-12
Source: Gene Ontology annotations
Aspect: biological process
Evidence codes: IEA electronic annotation; ISS sequence or structural similarity

Genes annotated directly (3):
- atoA (acetyl-CoA:acetoacetyl-CoA transferase subunit beta): involved in, IEA
- atoD (acetyl-CoA:acetoacetyl-CoA transferase subunit alpha): involved in, IEA
- ydiF (putative acetate-CoA transferase YdiF): involved in, ISS

Further genes annotated to more specific terms (7):
- ackA (acetate kinase)
- prpD (2-methylcitrate dehydratase)
- acnB (AcnB)
- prpE (propionyl-CoA synthetase)
- prpC (2-methylcitrate synthase)
- prpB (2-methylisocitrate lyase)
- prpR (DNA-binding transcriptional dual regulator PrpR)

GO term: short-chain fatty acid metabolic process
The chemical reactions and pathways involving a short-chain fatty acid. A short-chain fatty acid has an aliphatic tail containing fewer than 6 carbons.
Identifier: GO:0046459
Synonyms: short-chain fatty acid metabolism
Parent terms: is a fatty acid metabolic process
Child terms with annotated genes: propionate metabolic process (7); short-chain fatty acid catabolic process (6); short-chain fatty acid biosynthetic process (1)
